Set: TG(18:3(9Z,12Z,15Z)/18:3(9Z,12Z,15Z)/18:3(9Z,12Z,15Z))
Species: Homo sapiens
Database: Harmonizome dataset HMDB Metabolites of Enzymes
Link: http://www.hmdb.ca/metabolites/HMDB55309
Set type: metabolite
Association: protein-metabolite associations by manual literature curation
Measurement: association by literature curation

Genes (34):
APOA1, APOA4, APOA5, APOB, APOC3, APOE, CD36, CEL, CES1, CETP, CPT1A, CPT1B, CPT2, DGAT1, DGAT2, LIPA, LIPC, LIPE, LIPF, LIPG, LPL, MGLL, MOGAT1, MOGAT2, MOGAT3,
MTTP, P4HB, PLB1, PNLIP, PNLIPRP1, PNLIPRP2, PNPLA3, PNPLA4, SLC27A1
